Set: Globus_pallidus (part 1 of 2)
Species: Homo sapiens
Database: Enrichr library Jensen TISSUES
Set type: genes or proteins expressed in a tissue or cell type
Resource: http://tissues.jensenlab.org/

Genes (3792):
61E3, A1CF, A2M, AACS, AADAT, AAMDC, AARS1, AARS2, AASDHPPT, ABAT, ABCA13, ABCA5, ABCA8, ABCB9, ABCD3, ABHD14B, ABHD17A, ABHD18, ABITRAM, ABLIM1, ABRACL, ABTB1, AC115618, ACAA1, ACAA2,
ACADS, ACADVL, ACAP1, ACAT1, ACAT2, ACHE, ACIN1, ACLY, ACOT8, ACP1, ACSL3, ACTA2, ACTN1, ACTR10, ACTR1A, ACTR1B, ACTR2, ACTR3, ACVR1B, ACYP2, ADAM10, ADAM32, ADAMTS1, ADAMTS15, ADAMTS18,
ADAMTS19, ADAMTS3, ADAMTSL3, ADAMTSL4, ADAR, ADCY1, ADCY3, ADCY5, ADD1, ADD2, ADD3, ADGRB2, ADGRD2, ADGRF5, ADGRG1, ADGRL1, ADH4, ADH5, ADIPOR1, ADIPOR2, ADO, ADPGK, ADRA2C, ADRM1, ADSL,
AEBP1, AEBP2, AFF4, AFG2A, AFTPH, AGAP2, AGAP3, AGO2, AGPAT1, AGPAT3, AGR3, AGT, AGXT2, AHCYL1, AHI1, AHSA1, AHSA2P, AIG1, AIMP1, AK5, AK7, AKAP11, AKAP12, AKAP8, AKIP1,
AKIRIN2, AKR1B1, AKR1E2, AKT3, AKTIP, ALAD, ALCAM, ALDH18A1, ALDH2, ALDH6A1, ALDH9A1, ALDOC, ALK, ALKBH4, ALKBH5, ALS2CL, AMD1, AMMECR1, AMN, AMPD2, AMPH, AMT, AMZ2, ANAPC11, ANAPC13,
ANAPC5, ANAPC7, ANGEL1, ANK2, ANK3, ANKAR, ANKRD13C, ANKRD16, ANKRD20A1, ANKRD24, ANKRD28, ANKRD30B, ANKRD31, ANKRD35, ANKRD36BP1, ANKRD42, ANKRD46, ANO8, ANP32A, ANP32B, ANP32E, ANXA11, ANXA5, ANXA6, ANXA7,
AP1B1, AP1S3, AP2A1, AP2B1, AP2M1, AP2S1, AP3B1, AP3B2, AP3D1, AP3M2, AP3S1, APBA2, APBB1, APC2, APEX1, APLP1, APLP2, APMAP, APOD, APOE, APOL1, APOL2, APOL3, APOO, APP,
APRT, ARB2A, ARCN1, ARF1, ARF3, ARF4, ARF5, ARFGAP1, ARFGAP3, ARFGEF3, ARFIP2, ARFRP1, ARGLU1, ARHGAP1, ARHGAP10, ARHGAP17, ARHGAP18, ARHGAP21, ARHGAP22, ARHGAP32, ARHGAP35, ARHGAP4, ARHGAP42, ARHGAP45, ARHGEF1,
ARHGEF10L, ARHGEF2, ARHGEF25, ARHGEF4, ARHGEF9, ARID1A, ARID5A, ARID5B, ARK2C, ARK2N, ARL13A, ARL3, ARL4C, ARL5A, ARL6IP1, ARL6IP4, ARL6IP5, ARL8B, ARMC5, ARMCX3, ARMCX6, ARNT2, ARPC1A, ARPC2, ARPC3,
ARPC4, ARPC5, ARPP19, ARRDC1, ARRDC1-AS1, ARSG, ARSK, ARTN, ARV1, ARVCF, AS3MT, ASAH1, ASAP1, ASAP2, ASAP3, ASB8, ASH2L, ASIC4, ASL, ASMTL, ASNS, ASPH, ASPHD1, ASRGL1, ASS1,
ASTN1, ASXL2, ATAT1, ATF4, ATF7IP2, ATG12, ATG13, ATG3, ATG4C, ATG4D, ATG9A, ATOH8, ATOSA, ATOX1, ATP11B, ATP13A2, ATP13A3, ATP13A4, ATP1A1-AS1, ATP1A2, ATP1A3, ATP1B2, ATP1B3, ATP2A2, ATP2B1,
ATP2B2, ATP2B4, ATP5F1A, ATP5F1B, ATP5F1D, ATP5F1E, ATP5IF1, ATP5MC2, ATP5MC3, ATP5MF, ATP5MG, ATP5MJ, ATP5MK, ATP5PB, ATP5PD, ATP5PF, ATP5PO, ATP6AP1, ATP6AP2, ATP6V0A1, ATP6V0B, ATP6V0C, ATP6V0D1, ATP6V0E1, ATP6V0E2,
ATP6V1A, ATP6V1B2, ATP6V1D, ATP6V1F, ATP6V1G1, ATP6V1G2, ATP6V1H, ATP8A1, ATP8A2, ATP8B4, ATP9A, ATPAF1, ATRN, ATRNL1, ATXN1, ATXN10, ATXN2L, AUP1, AVPI1, AWAT1, AZGP1, AZIN1, AZIN2, B2M, B3GAT1,
B3GLCT, B3GNT1, B4GALT4, B4GALT5, BAALC, BABAM1, BACE1, BAG1, BAG6, BAIAP2, BANF1, BAP1, BASP1, BAZ1B, BAZ2A, BBLN, BBS1, BBS2, BCAN, BCAP31, BCAS1, BCAS2, BCAT2, BCL11A, BCL2L2,
BCL7C, BCLAF1, BCOR, BCR, BECN1, BEND5, BEX1, BEX3, BEX4, BHLHE40, BICRA, BIN1, BIRC6, BIVM, BLCAP, BLOC1S1, BLOC1S6, BLTP1, BLTP3B, BMERB1, BMI1, BNC2, BNIP2, BNIP3, BNIP3L,
BOK, BPHL, BRD2, BRD3, BRD4, BRD8, BRD9, BRI3, BRINP1, BRMS1L, BROX, BRWD3, BSDC1, BSG, BTAF1, BTBD1, BTBD16, BTBD3, BTBD6, BTBD8, BTF3L4, BTG2, BTN3A1, BTNL3, BUB3,
BUD31, BZW1, BZW2, C11ORF48, C11orf58, C12orf57, C12orf76, C14orf132, C14orf39, C15orf61, C16orf78, C19orf53, C1D, C1orf115, C1orf122, C1orf198, C1orf216, C1orf35, C1orf52, C1orf56, C1orf87, C1QTNF6, C2orf69, C3orf18, C5orf24,
C6orf62, C9orf85, CA11, CA14, CAB39, CABIN1, CABP1, CACNA1A, CACNG3, CACYBP, CADM1, CAGE1, CALCOCO1, CALCOCO2, CALM1, CALM2, CALM3, CALR, CALY, CAMK2A, CAMK2G, CAMK2N1, CAMK2N2, CAMKK2, CAMKV,
CAMLG, CAMSAP2, CAMTA1, CANT1, CANX, CAP1, CAP2, CAPN12, CAPN2, CAPNS1, CAPRIN1, CAPRIN2, CAPS2, CAPZA2, CAPZB, CARHSP1, CARM1, CARMIL2, CARMIL3, CARS1, CASC3, CASD1, CASK, CASP8, CASP9,
CBR1, CBX1, CBX2, CBX3, CBX5, CBX6, CBX7, CCAR1, CCDC110, CCDC117, CCDC120, CCDC125, CCDC148, CCDC157, CCDC18, CCDC186, CCDC25, CCDC28A, CCDC62, CCDC71, CCDC73, CCDC8, CCDC83, CCDC85A, CCDC85B,
CCDC9, CCDC90B, CCDC92, CCER1, CCK, CCNC, CCND2, CCND3, CCNDBP1, CCNG1, CCNI, CCNP, CCNY, CCT2, CCT3, CCT4, CCT5, CCT6A, CCT7, CCT8, CD109, CD151, CD164, CD200, CD2BP2,
CD46, CD47, CD59, CD6, CD63, CD74, CD81, CD83, CD99, CD99L2, CDAN1, CDC123, CDC14B, CDC16, CDC42, CDC42BPA, CDC42SE2, CDC50A, CDH13, CDH2, CDHR3, CDIPT, CDK10, CDK11A, CDK12,
CDK14, CDK2AP1, CDK5, CDK5RAP1, CDK5RAP3, CDKN1A, CDKN1B, CDRT15, CEACAM19, CEBPB, CEBPD, CELF1, CELF2, CELF3, CELF4, CELSR2, CEND1, CENPB, CENPBD1P, CENPH, CENPK, CENPL, CENPS-CORT, CEP104, CEP128,
CEP15, CEP170, CEP19, CEP20, CEP57L1, CEP85L, CERKL, CERS6, CES2, CFAP298, CFAP300, CFAP36, CFAP410, CFAP43, CFAP45, CFAP53, CFAP58, CFAP97D1, CFB, CFDP1, CGAS, CHAC2, CHCHD3, CHCT1, CHD4,
CHD6, CHD8, CHGA, CHGB, CHID1, CHL1, CHLSN, CHMP1A, CHMP2B, CHMP3, CHMP4A, CHMP4B, CHMP5, CHMP7, CHN1, CHP1, CHPF, CHPT1, CHRDL1, CHRM5, CHRNB2, CHST9, CHURC1-FNTB, CIAO2A, CIAO2B,
CIAPIN1, CIC, CIDEB, CIMIP2A, CIMIP2C, CIRBP, CISD1, CKAP4, CKAP5, CKB, CKMT1A, CKMT1B, CKS2, CLASP2, CLASRP, CLCN3, CLCN7, CLDN15, CLDN5, CLDND1, CLEC18C, CLEC4F, CLINT1, CLIP2, CLIP3,
CLK2, CLK3, CLNK, CLNS1A, CLSTN1, CLSTN3, CLTA, CLTC, CLTRN, CLU, CLUH, CMC2, CMPK1, CMPK2, CNBP, CNDP1, CNDP2, CNGB3, CNIH1, CNOT1, CNOT2, CNOT7, CNOT9, CNP, CNPY2,
CNPY3, CNPY4, CNRIP1, CNST, CNTN4, CNTNAP1, CNTRL, COA4, COASY, COG1, COG6, COG8, COL11A2, COL16A1, COL24A1, COL27A1, COL28A1, COL5A3, COL6A1, COLGALT1, COMMD2, COMMD3, COMP, COPA, COPB1,
COPB2, COPE, COPG1, COPRS, COPS4, COPS5, COPS7A, COPS8, COPS9, COPZ1, COQ5, COQ9, CORO2B, COTL1, COX14, COX19, COX4I1, COX5A, COX5B, COX6A1, COX6B1, COX6C, COX7A1, COX7A2, COX7A2L,
COX7B, COX7C, COX8A, COXFA4, CPAP, CPE, CPN2, CPSF2, CPSF7, CPT1A, CPT1B, CPTP, CRACDL, CRAT, CRBN, CRCP, CREB3L1, CREB3L2, CREB3L3, CREBL2, CREG1, CRELD2, CRIP1, CRMP1, CROT,
CRTAC1, CRTC3, CRY2, CRYAB, CRYBG3, CRYGD, CRYM, CS, CSDE1, CSGALNACT2, CSK, CSMD3, CSNK1A1, CSNK1D, CSNK1E, CSNK1G2, CSNK2B, CSPP1, CSRNP1, CSRP1, CST3, CSTB, CSTF2, CSTPP1, CTBP1,
CTBP2, CTDNEP1, CTDSP1, CTNNA1, CTNNA2, CTNNB1, CTNND1, CTNND2, CTSA, CTSB, CTSD, CTSF, CTSH, CTSL, CTTN, CUBN, CUEDC2, CUL1, CUL3, CUTA, CUX1, CWC22, CXADR, CYB561D1, CYB5B,
CYB5R3, CYB5R5, CYC1, CYCS, CYFIP2, CYGB, CYP2A7, CYP46A1, CYP4F12, CYRIA, CYRIB, CYSLTR2, CYSTM1, CYTH2, CZIB, DAAM2, DAB1, DAG1, DAP3, DAPK3, DARS1, DAW1, DAZAP2, DBNDD2, DCAF4L1,
DCAF6, DCAF7, DCBLD1, DCDC2, DCLK1, DCLK3, DCP2, DCTN1, DCTN2, DCTN3, DCTN5, DCTN6, DDAH1, DDB1, DDB2, DDHD1, DDHD2, DDIT3, DDOST, DDR1, DDRGK1, DDX1, DDX17, DDX18, DDX21,
DDX24, DDX39B, DDX3X, DDX42, DDX46, DDX49, DDX5, DDX53, DDX54, DDX55, DDX59, DECR2, DEGS1, DELE1, DENND10, DENND4B, DENND5A, DENR, DERL2, DEUP1, DEXI, DFFA, DGAT2L6, DGCR2, DGCR6,
DGKD, DGKE, DGKZ, DGUOK, DHFR, DHRS1, DHRS3, DHRS4, DHRSX, DHX15, DHX16, DHX30, DHX32, DHX36, DHX40, DHX9, DIRAS2, DIRC1, DKC1, DKK3, DLD, DLG4, DMGDH, DMKN, DMRT2,
DMRTB1, DMTN, DNAAF5, DNAH17, DNAH6, DNAI3, DNAJA1, DNAJB1, DNAJB6, DNAJC2, DNAJC4, DNAJC6, DNASE1, DNM1, DNM3, DNMBP, DNMT1, DNTTIP1, DNTTIP2, DOCK1, DOCK11, DOCK3, DOCK7, DOCK9, DOHH,
DPH1, DPM1, DPP10, DPP7, DPP8, DPP9, DPY19L4, DPY30, DPYSL2, DRAM2, DRAP1, DRC1, DRC2, DRC4, DRG1, DSCR4, DSEL, DST, DSTN, DTD2, DTNBP1, DTX4, DUOX2, DUS2, DUSP1,
DUSP22, DUSP26, DUSP3, DUSP8, DUT, DVL1, DYDC1, DYDC2, DYNC1H1, DYNC1I1, DYNC1I2, DYNC1LI1, DYNC1LI2, DYNC2I2, DYNC2LI1, DYNLL1, DYNLRB1, DYNLT2, DYNLT3, E7EQL1, EAF1, EAPP, EBAG9, ECE1, ECH1,
ECHS1, ECPAS, EDF1, EDIL3, EDRF1, EEF1A2, EEF1B2, EEF1D, EEF2, EEIG1, EFCAB13, EFCAB14, EFHD1, EFHD2, EFR3A, EFTUD2, EGFL7, EGFL8, EGFLAM, EGR1, EGR4, EHBP1, EHD3, EI24, EIF1,
EIF1AX, EIF1B, EIF2AK1, EIF2AK4, EIF2B2, EIF2S1, EIF2S2, EIF3A, EIF3B, EIF3CL, EIF3D, EIF3E, EIF3F, EIF3G, EIF3H, EIF3I, EIF3K, EIF3L, EIF3M, EIF4A1, EIF4A2, EIF4A3, EIF4B, EIF4E2, EIF4G1,
EIF4G2, EIF4H, EIF5, EIF5A, EIF6, ELAVL3, ELAVL4, ELMO1, ELMOD2, ELMOD3, ELOB, ELOC, ELOF1, ELP3, EMC2, EMC7, EML4, EML6, ENC1, ENO1, ENO2, ENOPH1, ENPP2, ENSA, ENTREP2,
ENTREP3, ENY2, EOMES, EPAS1, EPB41L1, EPB41L3, EPB41L5, EPHB4, EPHX1, EPM2AIP1, EPRS1, EPS15, ERAP1, ERC2, ERCC1, ERGIC1, ERGIC3, ERH, ERI1, ERLEC1, ERP29, ERP44, ERV3-1, ESCO2, ESD,
ESPN, ESRRA, ESYT2, ETFA, ETFB, ETNPPL, ETS2, ETV3, ETV7, EVA1A, EVI2A, EVL, EVPL, EWSR1, EXOC3L2, EXOC4, EXOSC3, EXOSC7, EZH1, F3, F8A1, F8A2, FAAP20, FABP2, FABP5,
FABP7, FADS1, FADS2, FAH, FAHD2B, FAIM2, FAM107A, FAM111B, FAM120A, FAM131A, FAM131B, FAM133A, FAM153B, FAM156A, FAM162B, FAM168A, FAM171A1, FAM174A, FAM184A, FAM193B, FAM20B, FAM229B, FAM234B, FAM32A, FAM3C,
FAM3D, FAM43B, FAM50A, FAM53B, FAM53C, FAM81B, FAM89B, FAM8A1, FANK1, FARSB, FASN, FASTK, FAT4, FAU, FBH1, FBL, FBRS, FBXL12, FBXL3, FBXL5, FBXL7, FBXO16, FBXO21, FBXO34, FBXO41,
FBXO7, FBXO8, FBXO9, FBXW11, FBXW7, FBXW8, FBXW9, FCGRT, FDFT1, FDPS, FDX1, FEM1C, FERD3L, FEZ1, FEZ2, FGD1, FGF13, FGFR1, FGFR3, FHIT, FHL1, FIBP, FIG4, FIP1L1, FKBP15,
FKBP1A, FKBP1C, FKBP2, FKBP3, FKBP4, FKBP8, FLII, FLNA, FLOT2, FLRT2, FLYWCH2, FMN1, FMNL2, FMOD, FMR1, FNBP1, FNBP1L, FNBP4, FNTA, FOLR1, FOLR2, FOXA3, FOXG1, FOXJ1, FOXJ2,
FOXJ3, FOXN3, FOXO1, FOXO4, FOXP1, FRA10AC1, FRG1, FRMD5, FSCB, FSCN1, FSD1L, FSTL1, FSTL5, FTH1, FTO, FUBP1, FUBP3, FUNDC1, FURIN, FUS, FUT3, FUT7, FUT9, FUZ, FXR2,
FXYD6, FXYD7, FYB1, FYN, FYRD1, G3BP2, GAB2, GAB3, GAB4, GABARAP, GABARAPL2, GABARAPL3, GABBR1, GABBR2, GABPB2, GABRA1, GABRA2, GABRB1, GABRR2, GAD1, GADD45A, GADD45GIP1, GAK, GALNT11, GALNT17,
GALNT2, GALNTL5, GALNTL6, GANAB, GANC, GAP43, GAR1, GAREM2, GARS1, GAS2, GAS2L1, GAS7, GATAD2B, GATD3, GATM, GBP4, GCC2, GCSH, GDE1, GDF11, GDI1, GDI2, GDPD1, GDPD2, GEMIN5,
GET1, GET3, GET4, GFAP, GFER, GFOD1, GGACT, GGCT, GGPS1, GH2, GHITM, GIMAP7, GINM1, GINS2, GIPC1, GIT1, GJA1, GKAP1, GLDN, GLG1, GLI3, GLMP, GLO1, GLOD4, GLP1R,
GLRB, GLRX, GLRX2, GLRX5, GLS, GLS2, GLT8D1, GLUD2, GLUL, GMFB, GMPS, GNA14, GNAI2, GNAO1, GNAQ, GNAS, GNB1, GNB5, GNG3, GNG5, GNG5B, GNL1, GNL3, GNPAT, GNPDA1,
GNPTG, GOLGA3, GOLGA7, GOLM1, GOLM2, GOLPH3, GON7, GORASP2, GOT1, GOT2, GP1BB, GPAT4, GPATCH4, GPBP1, GPBP1L1, GPC5, GPI, GPM6A, GPM6B, GPR153, GPR37, GPRASP1, GPRC5B, GPX1, GPX3,
GPX4, GRAMD2A, GRAMD2B, GRB2, GRB7, GRHPR, GRIA1, GRIA2, GRINA, GRIPAP1, GRK6, GRM3, GRM4, GRN, GRPEL2, GRTP1, GSK3A, GSN, GSS, GSTA4, GSTK1, GSTM3, GSTO1, GSTP1, GSTZ1,
GTF2A2, GTF2E2, GTF2F1, GTF2F2, GTF2H5, GTF2I, GTF3C1, GUCA2A, GUCY1A1, GUCY1B1, GUK1, GYPC, H1-0, H1-10, H1-8, H2AC21, H2AC25, H2AX, H2AZ1, H2AZ2, H2BC26, H2BW2, H3-3A, H3-3B, H3-5,
H4C3, HACD2, HACE1, HADHA, HADHB, HAGH, HAGHL, HAX1, HCFC1R1, HCLS1, HDAC1, HDAC2, HDAC3, HDAC6, HDAC7, HDAC8, HDDC2, HDGFL1, HDGFL3, HDLBP, HEATR5A, HECTD1, HELQ, HEMGN, HERC1,
HERC4, HERPUD1, HEXB, HEY1, HGS, HIF1A, HIGD1A, HINT1, HIPK2, HIVEP2, HK1, HLA-DMB, HLA-DPB1, HLA-E, HLCS, HLF, HLTF, HMGA1, HMGCL, HMGCS1, HMGN1, HMGN3, HMOX2, HMX1, HMX3,
HNRNPA0, HNRNPA2B1, HNRNPA3, HNRNPAB, HNRNPC, HNRNPD, HNRNPDL, HNRNPH1, HNRNPH2, HNRNPH3, HNRNPK, HNRNPL, HNRNPM, HNRNPR, HNRNPU, HNRNPUL1, HNRNPUL2, HOMER1, HOPX, HORMAD1, HOXC13, HP, HP1BP3, HPCAL1, HPCAL4,
HPN, HPRT1, HRAS, HRNR, HS3ST2, HS6ST2, HSBP1, HSD17B12, HSD17B4, HSF4, HSP90AA1, HSP90AB1, HSP90B1, HSPA12A, HSPA1A, HSPA1B, HSPA2, HSPA5, HSPA8, HSPA9, HSPB8, HSPBP1, HSPD1, HSPE1, HSPH1,
HTATSF1, HTR6, HTRA1, HTT, HUWE1, HYOU1, IARS1, IARS2, IBSP, ICAM1, ID2, ID4, IDH3B, IDS, IER2, IER3IP1, IFFO1, IFI30, IFNK, IFT57, IFT80, IFT81, IGBP1, IGFALS, IGFBP7,
IGSF5, IGSF9, IK, IKZF1, IL17RE, IL18BP, IL22RA2, IL6ST, ILF3, ILK, ILRUN, IMMP2L, IMMT, IMP3, IMP4, IMPA1, INA, INF2, INO80B, INPP1, INPP5A, INPP5E, INPP5F, INSIG1, INSR,
INTS10, INTS3, IPO13, IPO7, IPO9, IQCC, IQCJ, IQGAP3, IQSEC1, IQSEC2, IQSEC3, IRAK1, IRF2BP1, IRS2, IRX3, ISCU, ISL2, ISY1, ITFG1, ITGA5, ITGA9, ITGAE, ITGAL, ITGAV, ITIH2,
ITIH5, ITM2A, ITM2B, ITM2C, ITPK1, ITPR1, ITPRID2, ITPRIP, JADE1, JAK1, JCAD, JMJD1C, JPT1, JSRP1, JTB, JUNB, JUND, KALRN, KANSL1L, KARS1, KAT2A, KAT6A, KAT8, KAZN, KBTBD11,
KCMF1, KCNA6, KCNAB2, KCNB1, KCNG4, KCNH3, KCNH6, KCNJ4, KCNK1, KCNN4, KCNS1, KCNT2, KCTD1, KCTD12, KCTD7, KDM1B, KDM2A, KDM4A, KDM5C, KGD4, KHDRBS1, KHDRBS2, KHDRBS3, KIAA0232, KIAA0319L,
KIAA0513, KIAA0930, KIAA1143, KIAA1586, KIAA1958, KIDINS220, KIF13A, KIF1B, KIF1C, KIF21A, KIF23, KIF27, KIF3B, KIF3C, KIF5B, KIF5C, KIFAP3, KIFBP, KIFC3, KIRREL2, KLC1, KLF14, KLF16, KLF2, KLHDC2,
KLHDC3, KLHL2, KLHL23, KLHL38, KLHL9, KLK1, KLK9, KMT2E, KMT5C, KPNA6, KPNB1, KRAS, KRTAP3-2, KRTAP4-2, KTN1, L1CAM, LAMA1, LAMB4, LAMP1, LAMTOR1, LAMTOR5, LANCL1, LAP3, LAPTM4A, LAPTM4B,
LAPTM5, LARP1, LARP1B, LARP4, LARS1, LASP1, LBX2, LCLAT1, LCMT1, LCN8, LDB2, LDHA, LDOC1, LEMD2, LENG1, LENG8, LGALS1, LGALS3, LHFPL2, LHX2, LHX8, LIF, LILRA4, LIMCH1, LIME1,
LIMS1, LIMS2, LIMS4, LIN28B, LIN54, LIPE, LIPI, LIPJ, LIPM, LITAF, LMAN1L, LMBR1L, LMBRD1, LMNA, LMNTD1, LMO3, LMO4, LMOD3, LMTK1, LMTK3, LONP1, LONP2, LPAR1, LPCAT4, LRCH4,
LRIG1, LRP1, LRP11, LRP8, LRPAP1, LRPPRC, LRR1, LRRC39, LRRC47, LRRC4C, LRRC58, LRRC59, LRRC7, LRRC8A, LRRC8D, LRRCC1, LRRIQ1, LRRIQ3, LRRK2, LRRTM2, LRSAM1, LSAMP, LSM1, LSM3, LSM4,
LSM6, LSM7, LSMEM2, LSP1, LTAP1, LTBR, LUC7L3, LUZP1, LVRN, LYPLA1, LYRM9, LYSMD1, LYSMD4, LZIC, LZTR1, LZTS3, MAB21L4, MACF1, MACROD1, MACROH2A1, MAEA, MAG, MAGED1, MAGED2, MAGEH1,
MAGI2, MAGI3, MAL, MAN2A2, MANF, MAP10, MAP1A, MAP1B, MAP1LC3B, MAP1LC3B2, MAP1S, MAP2K1, MAP2K2, MAP2K3, MAP2K4, MAP2K5, MAP4, MAP4K4, MAP6D1, MAP7, MAP7D1, MAPK10, MAPK12, MAPK6, MAPK8IP1,
MAPK8IP2, MAPK8IP3, MAPKAPK2, MAPKAPK3, MAPRE2, MAPRE3, MAPT, MARCHF4, MARCHF6, MARCKS, MARF1, MARK3, MARK4, MARS1, MARVELD3, MAST2, MAST3, MAT2A, MAT2B, MATR3, MBD1, MBD3, MBNL2, MBOAT7, MBP,
MBTPS1, MCAM, MCC, MCCC1, MCCD1, MCF2L, MCL1, MCM7, MCTP1, MDH1, MDH2, MEA1, MEAF6, MED10, MED13, MED29, MEF2C, MEGF9, MEPCE, METAP1, METTL14, METTL15, METTL21A, METTL26, METTL3,
METTL5, METTL9, MFF, MFGE8, MFN2, MFRP, MFSD2A, MGAT1, MGLL, MGST1, MGST2, MGST3, MIB1, MICAL2, MICOS13, MICU1, MIDN, MIEN1, MIF, MIIP, MIPOL1, MIR9-1HG, MIS18BP1, MISO1, MISP,
MITF, MKNK1, MKNK2, MLEC, MLF2, MLXIPL, MMADHC, MMD, MMGT1, MMP19, MMP24, MMP25, MMS19, MND1, MNMIP1, MNT, MOAP1, MOB4, MOBP, MOG, MOGAT3, MON1A, MORF4L1, MORF4L2, MOSPD3,
MPC1, MPC2, MPHOSPH10, MPHOSPH6, MPP1, MPPED1, MPST, MPV17L2, MRC2, MRFAP1, MRFAP1L1, MROH2B, MRPL11, MRPL12, MRPL14, MRPL18, MRPL20, MRPL23, MRPL24, MRPL28, MRPL3, MRPL33, MRPL35, MRPL40, MRPL41
